PD135379
Homo sapiens, Probes & Drugs

Targets (4):
- CTSS (cathepsin S): covalent
- CTSL (cathepsin L): covalent
- CTSB (cathepsin B): covalent
- CTSK (cathepsin K): covalent
